Organism: Homo sapiens
Source: ChEA3 tissue library, circulatory
Content: genes co-expressed with the factor in samples of this tissue

Co-expressed genes (300):
PPP5D1P, ADH4, CAPS2, GALR1, FAM47E, POLR1HASP, AC008072.1, ACSM2A, RDH16, ZNF529, ZNF670-ZNF695, TTC34, OLA1P3, CTD-2554C21.2, SHPRH, AKR1B15, ZNF347, NPAP1, SSBP2, KIAA0825, ZNF44, SPATA6L, TBC1D32, C12orf76, TMC2,
PTGR2, GOLGA2P5, RP11-646I6.3, ZNF445, IGFL4, ERVW-1, DYNAP, UNC80, SCG3, ZNF667, CCDC125, ZNF141, SULT1C5P, SLC22A25, MTRFR, AC024560.3, CCDC171, TRAPPC3L, DELEC1, EFCAB5, HLA-L, FGF13, STK33, RP11-455G16.1, NXNL2,
TIGD1, DPY19L2P2, CCDC30, PDXDC2P, ZNF471, CCDC180, ANKLE1, C4BPB, MAGI2, ZNF814, GADL1, RASEF, ANKRD20A3P, PRDM5, EPPIN, KIAA2012, ZNF37A, ACSBG1, NFX1, ALG11, SLC13A4, SERPINA10, VNN3P, EFCAB6, DDHD1,
RNPC3, ZNF154, TMEM229B, ZNF808, SCART1, SUCLG2P4, BMS1P1, ZNF791, ZNF564, DRC8, RP11-64D22.1, RP11-9J18.1, ZNF562, AGO3, BEST3, ZNF546, ZNF559, AP3B2, ZFP14, SPEF2, POU5F2, CYP46A1, B4GALNT2, ABHD12B, AL023806.1,
CCDC169, CECR7, KANSL1L, CYB5R4, KMT2C, LECT2, AP002962.1, CCDC122, CPN2, C8orf34, TPH2, CHP2, TLL2, CHMP1B2P, RP11-153M7.3, KCNB1, NOPCHAP1, ATP10B, CDKL5, RP11-453N18.1, MTO1, PGBD2, LINC02898, PCDHA4, HUNK,
GGNBP1, EFCAB13, RP11-1023L17.1, MUC20, RP11-504P24.3, INSYN2A, CCDC148, CYB5R5, CLLU1, SNX13, INO80D, SHC4, ZNF439, TEX9, ASB4, ZNF37BP, HTN1, CFL1P1, RPAP2, ABO, SOX5, FYB2, LHFPL5, RP11-124L9.2, KCNV1,
ZNF283, B3GAT1, CLN5, SMIM8, USF3, MKLN1, ZNF519, ZNF626, EYS, KLF8, POTEC, ANKRD20A19P, CFAP69, CIMIP5, ZDHHC15, CFAP221, TCEANC2, RP11-308D16.2, ZNF233, ARID2, CTD-2311M21.2, N4BP2L2, ZNF235, USP45, ZBTB37,
FMO5, HELB, RP5-1063M23.3, APOL4, RGSL1, LASP1NB, BMS1P2, MBD5, ZNF675, RP11-44F14.1, PATE4, MPPED2, MAK, WHAMMP3, COA1, CCDC144BP, ZNF615, RP3-449O17.1, UTS2B, PARGP1, GTF2IP7, ZNF506, ASH1L, SYNE2, L3MBTL1,
GLB1L3, SNX29P2, PPP2R2B, GCSAML, PRDM14, SCAPER, ZNF480, PXMP4, ACADSB, SZT2, RP11-33B1.1, CALB1, NPIPB4, KLRD1, PUS7L, CFLAR, ZNF470, WTIP, ZNF280D, RP11-484L7.2, TEX35, GPR155, OPHN1, SMAD2, XRCC2,
GLIPR1L2, INPP4B, RP11-203I2.2, ADGRG2, GABPB2, ODF2L, ZNF549, NUDT16L2P, BLOC1S6, ZSCAN30, ZNF587B, TMEM116, CCDC66, ZNF441, NBEAL1, CARINH, ZNF91, PRR4, ZNF264, OR11A1, GOLGA2P11, ANKRD20A5P, ZNF788P, CLHC1, CCDC83,
MFSD8, TPRXL, TMEM161B, REV3L, ZNF782, UBN2, TET1, TUT4, ALPK1, SMG1, RP11-749H20.3, GRIA1, PHC3, LYRM7, STARD9, ZNF765, ADCY2, ARHGAP15, ZNF440, RGMA, NIBAN3, ZNF638, C2orf92, DGKG, SPTLC3,
SLC71A3P, TMEM236, HIPK3, RP11-124L9.1, SPATA6, PCCA, ZNF100, AMT, HTRA4, ARID1B, GPATCH2L, SLC27A5, MYORG, AKAP9, RABGAP1L, BRWD1, LNPEP, HLA-DPB2, INTU, ADGB, ZNF680, USP15, MYO9A, ZBTB44, ZNF708

Transcription factor: ZNF429 (zinc finger protein 429)
